WAY-308264
Homo sapiens, Probes & Drugs

Targets (10):
- ALDH1A1 (aldehyde dehydrogenase 1 family member A1): biochemical pActivity 5.7
- FBXO3 (F-box protein 3): biochemical pActivity 4.7
- FDHA: biochemical pActivity 6.55
- FFP: biochemical pActivity 4.45
- KDM4E (lysine demethylase 4E): biochemical pActivity 5.55
- MAPT (microtubule associated protein tau): biochemical pActivity 4.75
- REP: biochemical pActivity 5.5
- RORC (RAR related orphan receptor C): biochemical pActivity 4.45
- TDP1 (tyrosyl-DNA phosphodiesterase 1): biochemical pActivity 6.4
- TGR: biochemical pActivity 6.3
